PMC4243952 F2
Homo sapiens, Enrichr library PFOCR Pathways 2023

Study: PMC4243952
Set type: genes read from a pathway figure of a published paper
Resource: https://pfocr.wikipathways.org/

Genes (26):
- ACO1 (aconitase 1)
- ACO2 (aconitase 2)
- ADO (2-aminoethanethiol dioxygenase)
- ARG1 (arginase 1)
- ARG2 (arginase 2)
- CDT1 (chromatin licensing and DNA replication factor 1)
- COX5B (cytochrome c oxidase subunit 5B)
- CYC1 (cytochrome c1)
- ENO1 (enolase 1)
- ENO1B
- ENO2 (enolase 2)
- FBP1 (fructose-bisphosphatase 1)
- GLG1 (golgi glycoprotein 1)
- GPD1 (glycerol-3-phosphate dehydrogenase 1)
- GPD2 (glycerol-3-phosphate dehydrogenase 2)
- IDH1 (isocitrate dehydrogenase (NADP(+)) 1)
- IDH2 (isocitrate dehydrogenase (NADP(+)) 2)
- MDH1 (malate dehydrogenase 1)
- MDH2 (malate dehydrogenase 2)
- NDE1 (nudE neurodevelopment protein 1)
- PCK1 (phosphoenolpyruvate carboxykinase 1)
- PDX1 (pancreatic and duodenal homeobox 1)
- PGK1 (phosphoglycerate kinase 1)
- TAL1 (TAL bHLH transcription factor 1, erythroid differentiation factor)
- TPI1 (triosephosphate isomerase 1)
- TYR (tyrosinase)
